# GW693917A

Organism: Homo sapiens
Source: Probes & Drugs

Targets (4):
- ATM (ATM serine/threonine kinase): inhibitor; biochemical pActivity 6.65
- EPHA2 (EPH receptor A2): inhibitor
- KDR (kinase insert domain receptor): inhibitor; biochemical pActivity 8.68
- TEK (TEK receptor tyrosine kinase): inhibitor; biochemical pActivity 8.19; cellular pActivity 8.14
